aortic valve development
Homo sapiens, Harmonizome dataset GO Biological Process Annotations 2025

Link: http://amigo.geneontology.org/amigo/term/GO:0003176
Set type: biological process
Association: gene-biological process associations from curated gene annotations
Measurement: association by literature curation

Genes (42):
NANOS3, NFATC1, SLIT2, SOX9, TNFRSF1A, ADAMTS19, BMPR2, JAG1, RB1, ROCK1, TBX20, EFNA1, NOTCH1, NKX2-5, GATA3, SMAD6, TGFB1, TWIST1, SLIT3, TIE1, ROBO2, EMILIN1, HEYL, GATA4, HEY1,
BMP4, TNFRSF1B, ADAMTS5, SNAI2, ROCK2, DLL4, SMAD2, NPPA, TGFBR2, SNAI1, GATA5, ERLN, BMP2, RBPJ, ROBO1, AXIN2, HEY2
